PMC3012004__F1
Homo sapiens, Harmonizome dataset PFOCR Pathway Figure Associations 2023

PI3 kinase signaling pathway in glioma (Pathway Figure Optical Character Recognition, )

Study: PMC3012004
Link: https://pfocr.wikipathways.org/figures/PMC3012004__F1.html
Set type: pathway

Genes (10):
BAD, EGFR, GSK3B, IGF1R, MTOR, PDK1, PTEN, RICTOR, TSC1, TSC2
